# allergic conjunctivitis

Organism: Mus musculus
Source: Alliance of Genome Resources disease annotations
Evidence codes: IEA electronic annotation

A chronic conjunctivitis that is an inflammation of the conjunctiva involing red, itchy, and watery eyes a resulting from an exposure to an allergen or an irritant.

Associated genes (19):
- Ccl11 (C-C motif chemokine ligand 11): marker via orthology, IEA based on Ccl11 (Rno)
- Ccl12 (C-C motif chemokine ligand 12): marker via orthology, IEA based on CCL7 (Hsa)
- Ccl5 (C-C motif chemokine ligand 5): marker via orthology, IEA based on Ccl5 (Rno)
- Ccl7 (C-C motif chemokine ligand 7): marker via orthology, IEA based on CCL7 (Hsa)
- Icam1 (intercellular adhesion molecule 1): marker via orthology, IEA based on ICAM1 (Hsa)
- Ifng (interferon gamma): implicated via orthology, IEA based on Ifng (Rno)
- Il10 (interleukin 10): marker via orthology, IEA based on IL10 (Hsa)
- Il13 (interleukin 13): implicated via orthology, IEA based on IL13 (Hsa)
- Il1rn (interleukin 1 receptor antagonist): implicated via orthology, IEA based on IL1RN (Hsa)
- Il4ra (interleukin 4 receptor, alpha): implicated via orthology, IEA based on IL4R (Hsa)
- Irf1 (interferon regulatory factor 1): marker via orthology, IEA based on Irf1 (Rno)
- Lck (lck proto-oncogene, Src family tyrosine kinase): implicated via orthology, IEA based on Lck (Rno)
- Muc1 (mucin 1, transmembrane): marker via orthology, IEA based on MUC1 (Hsa)
- Muc2 (mucin 2): marker via orthology, IEA based on MUC2 (Hsa)
- Muc4 (mucin 4): marker via orthology, IEA based on MUC4 (Hsa)
- Pla2g2a (phospholipase A2, group IIA (platelets, synovial fluid)): marker via orthology, IEA based on PLA2G2A (Hsa)
- Tlr4 (toll-like receptor 4): marker via orthology, IEA based on TLR4 (Hsa)
- Tlr9 (toll-like receptor 9): marker via orthology, IEA based on TLR9 (Hsa)
- Tnc (tenascin C): implicated via orthology, IEA based on TNC (Hsa)

Identifier: DOID:11204
Synonyms: Allergic Conjunctivitides; Atopic Conjunctivitides; Atopic Conjunctivitis
Parent terms: is a chronic conjunctivitis; is a Immediate Hypersensitivity
